Organism: Homo sapiens
Source: Harmonizome dataset Klijn et al., Nat. Biotechnol., 2015 Cell Line Gene Expression Profiles
Set type: cell line
Association: gene-cell line associations by differential expression of gene across cell lines
Measurement: gene expression by RNA-seq

High expression (403):
MIOS, TNPO1, FEZ1, FLVCR2, PIK3R1, AOX1, FKBP5, RPGR, ADARB1, CCNB3, ABLIM3, DUBR, OXSR1, ENKUR, USP53, ATOH8, TTLL11, POLR1A, CRADD, TNS2, ATRIP, SNAPC1, COL16A1, STAC2, MIR1204,
SNORD74, PVT1, PXYLP1, SNORD75, LOC100131132, PER1, DCBLD1, AGPAT4, FGD4, PTCD2, IPO11, ATG9A, MAP4, SNORD101, GBE1, ANKRD50, DHX29, PAQR5, DLG5, SNORD99, SNORA6, HK1, GNG12, ADCY3, SNORD1C,
SNORD94, BRD9, MRPS27, SNORA17B, ANPEP, SNORD69, LPP, BDP1, HIF1A, ABI3BP, ITGA10, TRIP13, NLN, SSR4P1, LOC145694, SNORD45C, EIF3C, SETD7, OSBPL5, MIR1304, SNORD14E, KLHL18, SLAIN2, IFRD2, NCR3LG1,
NEDD4, KLF9, CPNE7, WFDC21P, KATNAL1, SNORA16A, MMP19, FHOD1, UTP15, STARD4-AS1, LDLRAD3, PTPN11, SNORA44, ADAMTS7, ZDHHC8, UBP1, STXBP5, KPNA3, GADD45B, LOC100506596, SNORD14D, SLC7A2, ITSN1, CHML, SERPINE1,
ASCC3, CLASP1, TCAF2, EIF3B, MBNL1-AS1, FSTL3, SNORA61, SLC2A9, NREP, MIR3176, INTU, SNORD28, NAV1, CIDEC, ICMT, ANKS1B, TMEM43, SUCLG1, CRIPAK, MYH9, TMEM33, SNORD27, SNORD48, STXBP5-AS1, SUSD5,
GPAM, SLC30A5, SNORA17A, GNRH2, DIMT1, MAT2A, HMOX1, TMEM109, MIR4691, MIR4746, TRABD2A, CREB5, LCAT, ADGRG2, MTREX, DUSP1, TMTC3, COLGALT1, PITRM1-AS1, SNORA52, CPED1, SNORA64, MIRLET7D, CSKMT, SNORD29,
SGTB, MAOA, SNORD14C, LOC100506458, ICE1, ZBTB47, ELL2, CNTNAP1, SNORA26, CLMP, FAM24B-CUZD1, ERCC8, PITRM1, SNORD12, MTMR2, SNORA10, SNORD43, SLC19A1, FERMT2, XPO6, ZFHX3, BBX, PRKAG2, NCLN, MIR1914,
NFIC, SNORD1A, LOC100507554, SNORD50B, TNFRSF11A, ITGA5, DDX21, CCDC102B, GALNT18, PINK1, BZW2, LRRC59, SNORD58A, ELFN2, SLC9A5, PANX1, STX2, PLPP1, SNORD34, POLR2E, SNORA73A, GOPC, CA5BP1, RASIP1, SNORA1,
RASL11B, SNORD32A, DUSP7, TRIO, SNORD56, AMHR2, SNORD88C, RPS15, SLC38A2, MRPL35, SNORD20, HIPK2, FADS3, SLIT2, DISC1, FOXO1, EBNA1BP2, AKR1B1, ZXDB, KNL1, TTLL12, ELMOD3, LOC100506634, UCN, BBS7,
RWDD4, HIF1A-AS2, LOC90784, SNORA4, SERBP1, SEC22C, CATSPERQ, ZNF438, NEMP2, TPRA1, FAIM, SNORA3A, CRIM1, MIR4653, LOC100128653, SLC35G1, EHD2, PIK3C2A, TRIM35, RAB23, PIGN, ARHGAP18, PRKAR2A, TUBGCP4, NFKB1,
DLG5-AS1, ABCE1, SLC9B2, ESYT1, ZHX3, PTPN14, SNORD139, RALGPS2, TMSB10, MIR3934, RCN3, SNORD83A, SPRYD7, SNORD44, LETM1, MIR4800, KIF20A, TLN1, SNORD79, FBLN1, KLHL17, CDH24, SNORD5, USP39, KCMF1,
ZNF584, TNFRSF1A, SNORA20, FANCD2, NMT2, NAA15, SEC14L1, C3orf49, LOC100288152, SMAD9, NPR3, LOC100506486, STEAP3, CENPE, SNORA62, MIR4737, LOC100505620, NSUN5P1, TSC22D3, RPL23AP64, ERCC2, FRMD3, SECTM1, CHN1, GPC1,
CRISPLD2, SNORD24, ABCA15P, DRC2, MCMBP, HAUS3, PDGFA, SNHG4, SNORD80, SNORD83B, FJX1, CPS1, SIM2, SACS, LY6K, EEA1, HLA-DOB, CEP70, MBNL1, SNORA27, AFG2A, SNORA40, SOD2, MIR4712, EOGT,
SNHG12, SCARNA15, ADAMTS6, UGGT2, LUZP1, SNORA9, BCS1L, PAICS, EIF3CL, MIR23AHG, E2F7, CA12, ADAT2, RAPGEF2, UVSSA, KIF21A, LOC256880, IL32, MXD4, SNORA18, SNORD19, SNORD88B, NR3C2, CDC20, NUDT16,
JDP2, LINC00235, SKIC3, SNORD42A, CRYGS, YY2, CD109, ARHGEF10, VPS9D1-AS1, MKI67, ZFP91-CNTF, YWHAH, POLR1G, TGFBI, GFPT2, TROAP, TNRC6A, ILK, MTMR9, SNORD30, LOC100506276, CHRNA10, APLN, SNORD67, SNORA57,
CROCCP2, BCO2, LOC642846, LOC90834, KCNIP4, PSMG1, ASMTL-AS1, SNORD102, AGFG2, ANKRD52, SEC23A, LOC100288181, MIR647, USP2-AS1, RANGAP1, MICAL2, NOP14-AS1, SNORD38B, SNORD33, SYNCRIP, FKBP7, TRDMT1, ZNF367, DAZAP1, LOC389906,
NAV2, AOC2, IL20RB

Low expression (457):
P2RX4, PDCL3P4, HACD3, RASGRP4, ZNF658, GGA2, CATIP, MLLT3, PLIN5, GRIP1, APPL1, ETV3L, LTK, HPCA, GLOD4, BICDL3P, DIS3L, LAMB2P1, HESX1, OSBPL2, NPC1L1, CCER2, ZSCAN5B, KIF13A, KCTD15,
GABARAP, TAF7, PLXDC1, TFR2, OAS1, BACH1, FAAHP1, DYNLRB1, AGTPBP1, JAK3, CCDC91, RCCD1, LINC00324, PLEKHB1, MGAT4A, ACVR1B, RNASEK-C17orf49, TBX10, ASB14, IL17RD, OBSCN, SBK1, MAPK8IP2, BCL2A1, HINT2,
SAMD13, ABCA5, POLR2K, NDRG2, LCT, MYCL, C1orf54, GRAMD1C, ATP5F1E, MID1IP1, RPS6KL1, HCST, CGN, PMS2P9, PIK3AP1, POU2F2, FOCAD, TRIM9, MIR611, TDRKH, LRRC56, INTS6L, PFDN5, SEM1, ERGIC3,
MAGI2, DHDH, TMEM258, ADD3, MAPK3, PDK3, C10orf143, LOC730098, KIF21B, MYO1C, MSL3B, SULT1A3, AXDND1, LOC100129534, MBP, COX6A1, RASD1, MEIOB, LOC100507002, ENTPD3, ZNF444, ASRGL1, EFNA2, MUC4, KCNN3,
RAPGEF5, VILL, RAP1GAP, BSX, TSPAN33, C17orf100, PLEKHG1, PRICKLE1, CATSPERG, CHMP5, F11R, FARP1, UBB, ZNRF2, RAB37, EPHB3, PDZD4, RNASEK, WBP2, ACE, ZFAND5, STKLD1, CACFD1, ACP5, FGD3,
PYGL, VMA22, AMN1, ZBTB32, TXNDC17, SLX1A-SULT1A3, ALG1L2, STX17-AS1, ACKR2, MIR639, SULT2B1, CACNA2D2, DRC1, C3orf38, CAMK2A, MIEF2, UBL5, ATOSA, RPS17, FAM241B, GALNT12, MIR3917, ZFP14, RUNDC3A, RNF5P1,
SLC35D2, DHRS7, NINL, C8G, ZNF880, ZNF385A, ADD3-AS1, PFDN4, PPM1M, FLJ32255, ZMYND15, KLHL7, PNKD, MDS2, RABL2A, MIR632, SLMO2-ATP5E, CYP27A1, ANKRD65, CD72, OPRL1, NKPD1, RORA, SEC61G, KCNC4,
CCDC120, CRCP, PRKCZ, PPIP5K2, POLR2G, LBX2, SNRPE, GPD2, ZNF595, GULP1, ZNHIT3, POLR2J3, SMCR8, ZNF844, ZNF732, CASTOR3P, DENND1C, PPCS, MYO5A, PRXL2A, NDUFA2, FNBP1L, CCDC146, ZNF253, IGDCC4,
NFE2, SCN8A, ZNF763, SLC12A5, COX7A2, TMC6, PPP1R3B, TMC8, HAP1, MEA1, ZNF837, ZNF625-ZNF20, ZNF718, NDUFA13, SLC16A13, ACSF2, ZER1, MIR1244-2, PIK3C2B, ASAH1, ADAMTS4, ROMO1, ZNF138, MCF2L, GRAMD2A,
SNX13, VANGL2, ZNF20, OSER1-DT, YPEL5, BACC1, CD79A, ZFAND6, PSMB6, DPY30, STK26, AKAP10, TSPAN5, CHCHD2, B4GALNT3, LOC100130547, RTN4R, TCP11L2, ZNF571, EEPD1, CTNNBIP1, AIF1L, TAX1BP1, TRIM72, LOC100506257,
CKS1B, MBNL3, CNPPD1, MIR497HG, RCOR2, CCNP, VAMP5, PBXIP1, RDH10, NKAIN1, MYO15B, EPS8L2, TMEM11, CAMK1D, COMMD6, HBP1, TMEM116, FUCA1, UQCRB, MEI1, RASAL1, COX6C, RRAGA, LOC728730, FBXO2,
STAG3, LOC283887, BCL2L11, BCORL1, ARHGAP27, MTHFR, TNNC1, C1orf226, PGAM2, SAYSD1, SLC50A1, HHAT, RPL31, ALDH2, MIR423, NOS1AP, CCDC90B, RNF167, PIN4, APC2, SYTL2, KCP, SLC5A4, RHPN1-AS1, RGL3,
TTC19, ZNF875, ADAP2, ARRB1, HOXB9, DAPK1, CDKN1B, ARHGEF3, ZNF688, LPAR2, MTX1, SPATS2, TNFRSF21, LINC02901, RASA4, AFAP1L2, PATZ1, MDK, TP53BP2, RIMKLA, ACOT8, GPD1, PIANP, SEPTIN3, SMO,
TSPOAP1-AS1, TSPAN12, PPM1B, SLX1A, MYO5C, OVCA2, LIPT2, NATD1, KLHL9, GAD1, ATPAF2, FAM174B, THSD1, RHPN1, CRPPA, SERPINF2, NDUFB4, DERL2, COX5B, FCGRT, ZSWIM3, LBX2-AS1, NAA38, BICDL1, LGALS9,
ZNF84, CHD6, CYSRT1, PEX11G, DMTN, NIPSNAP1, ATP8B5P, SRP9, SNN, MFNG, IFT27, TSGA10, BAZ2B, COL9A2, MT-TE, UFC1, ZNF567, DTX4, TRAPPC6A, RPL26, MUC20, PSMD10, NDUFA1, SNX31, GRID2IP,
MYO1G, COX7B, SSC4D, KLHDC9, SLC39A11, LOC145837, CACNA1A, TMEM9, RNF224, LOC400590, TTC16, TVP23B, TMEM170B, PTP4A3, HS2ST1, COA1, NDUFB1, TSPAN15, PCSK4, FLCN, LAMTOR2, COX7C, DENND2D, RYR1, SACK1E,
LOC284837, CARMIL1, PPP1R10, PIPOX, CHRD, FAM117A, AHCYL2, TMEM87B, RIMS3, ALKBH5, ZNF776, RNASET2, UCP2, POLR2J2, SH2D3C, STOM, COCH, COA5, TLK1, RAB15, RAB11FIP4, GMDS-DT, NFE2L3, GGPS1, NYNRIN,
ZNF117, ITM2C, TNFSF13, KLC4, SUPT4H1, SLC2A12, COX6B1, RPS29, LOC100287896, MED9, VPS37D, ISYNA1, MSH2, RASA4B, CEACAM1, TMEM51-AS1, WBP1, PITPNA-AS1, TLR9, PRKAR2B, ACBD3, DPH1, LCMT1, DENND6B, TOP1P1,
PTTG1IP, ZNF416, PLBD1, FBXO27, SFMBT1, B3GALT4, PPP3R1

Gene set: SUM 159PT
